Transcription factor: ZBTB1 (zinc finger and BTB domain containing 1)
Species: Homo sapiens
Database: ChEA3 tissue library, prostate
Content: genes co-expressed with the factor in samples of this tissue

Co-expressed genes (300):
ZNF449, VTI1B, SOCS4, PPP6R3, KTN1, PRPF39, ERGIC2, SAMD8, PARG, FAM149B1, MYO5A, FBXO38, ERCC6, APPBP2, CEP170, ZNF41, RBAK, SAR1A, TRAPPC6B, NIN, WASHC2A, TMEM260, ZNF248, SEC24C, PPFIA1,
ECD, PRKAR1A, NRP1, MNAT1, CEP192, PSEN1, CHM, SMARCAD1, CLOCK, AQR, CUL5, EXD2, ZNF518B, SMURF2, AP5M1, LMAN1, NBN, NIPA1, TBC1D23, SLC16A9, CSTF2T, TLK2, CDC27, DPF3, ZNF441,
TRIP11, MSANTD4, DCUN1D4, NAA30, INTS2, VEZT, PALS1, MPHOSPH9, POLG2, CHML, PSMC6, MAPK1IP1L, SYT16, ZNF845, GOLGA5, THOC1, SLC35F2, BMS1, SIPA1L1, PTK2, FGFR1OP2, BDP1, WASHC4, AP3M1, FAM76B,
FUT8, IFT88, ACBD3, ZNF280C, PHF6, INTS8, CUL4B, GIT2, DYNC1LI2, TASOR, ZNF252P, CSNK1A1, DCAF4, PRDM10, TRPM7, ARL1, MIB1, SS18, CUL2, CREBZF, ZNF286A, TRMT5, KIAA0586, MSANTD2, HCFC2,
USP12, MAX, RRAGB, RLIM, RPS6KB1, NPEPPS, YES1, ZNF12, DMXL2, SNAPC1, KLHL42, ADO, ZNF17, XRN2, INHBB, MTNAP1, CMTR2, DSTNP1, UBE4A, VEZF1, STXBP5, FNDC3A, RAP2A, ZNF182, ANKIB1,
SRP54, RP11-632K20.7, AGGF1P3, CHIC1, TOMM70, DCAF13, ANKRD17, KRT81, RBM12, INTS13, PHF20L1, PRP4K, RPE65, RALGAPB, SPIRE1, WDR89, PIK3C2A, MROH3P, ZNF616, TTC21B, UBR1, CTDSPL2, ASAP1, EXOC1, ZNF184,
VCF1, KIAA0753, SOCS6, OSBPL1A, COL13A1, CARMIL1, DPY19L4, PDCD6IP, MAP4K5, ZNF304, NRBF2, SCN8A, ANXA7, ZNF281, NFRKB, NEK4, PODXL, SMCHD1, ZHX1, HNRNPH2, POLR3A, CHURC1, ASAH2, FAM199X, KLHL20,
L3HYPDH, LIG4, GABPA, HERC2P3, BRCC3, NFE2L3, CLCN4, TEX2, REST, ZFYVE1, IQUB, SBNO1, PSPC1, BNIP3P4, AGAP5, CDC42BPA, JMJD1C, BBX, PARP4, PRDM4, ZNF175, ASAP2, DIP2B, UBA6, ETAA1,
FSBP, P4HA1, IQCJ, ATRN, NRIP1, FAR1, GIGYF2, SLC9A7, ZNF322, NONO, TBK1, OSGIN2, DENR, EPB41L3, FBXW11, ASAH2B, USP32, SPAG9, DKK1, WDR44, AGAP6, SYAP1, ALCAM, CLINT1, SNAP23,
FNBP1L, LNPK, MED6, FZD8, RAB6A, NSF, KAT6B, RAB8B, PRKAA1, RTRAF, PAXBP1, H2BC18, FBN2, AP000275.65, JAK2, VCL, TJP1, DDX5, HELZ, COG6, NEFL, SYNJ1, DNAJC9, DDX50, MARK2P11,
C11orf58, RAB18, FBXW8, ATG14, MIA3, ZC3H14, PRR13P5, RAB22A, DCUN1D1, RAD18, ITGB1, TCAF1, AKAP5, ZNF700, ATMIN, VPS13A, TOGARAM1, SERINC3, SRGN, EXOC5, CTNNA3, RP11-488L18.4, KIAA1549L, CLTRN, APH1B,
CCDC9B, HEATR6, FANCM, ZNF211, TMEM167A, SPG11, AL109923.1, PPFIBP1, COX16, PLCB4, MIS18BP1, RP13-104F24.1, GPR135, UBE3A, ZSCAN23, CBLL1, ARMCX3, FYRD1, H2BC21, CRNKL1, TNNT1, OXTR, SAXO6, RP5-1021I20.4, AC136352.3
